Organism: Homo sapiens
Source: SMPDB, Enrichment Map gene sets

Genes (12):
C2, C3, C4A, C4B_2, C5, C6, C7, C8A, C9, MASP1, MASP2, MBL2

Pathway: Lectin-Induced Complement Pathway
Identifier: SMP0063898
